microRNA set: negative regulation of myoblast differentiation (GO:0045662)
Species: Rattus norvegicus
Database: miEAA, GO Annotations indirect mature

microRNAs (3):
- rno-miR-101a-3p
- rno-miR-34a-3p
- rno-miR-34a-5p
